Compound: compound 7 [PMID: 22464456]
Species: Homo sapiens
Database: Probes & Drugs

Targets (4):
- ITK (IL2 inducible T cell kinase): inhibitor; biochemical pActivity 9.52; cellular pActivity 9.52
- LCK (LCK proto-oncogene, Src family tyrosine kinase): inhibitor; biochemical pActivity 7.41
- SYK (spleen associated tyrosine kinase): inhibitor; biochemical pActivity 6.45; cellular pActivity 6.45
- TXK (TXK tyrosine kinase): inhibitor; biochemical pActivity 7.11
